Organism: Mus musculus
Source: Alliance of Genome Resources disease annotations
Evidence codes: IEA electronic annotation

Associated genes (1):
- Tcof1 (treacle ribosome biogenesis factor 1): implicated via orthology, IEA based on TCOF1 (Hsa)

Disease: Treacher Collins syndrome 1
A Treacher Collins syndrome that has material basis in heterozygous mutation in the 'treacle' gene (TCOF1) on chromosome 5q32.
Identifier: DOID:0080789
Synonyms: TCOF1-RELATED CONDITION; TCOF1-RELATED DISORDERS; TCS1
Parent terms: is a Treacher Collins syndrome
